Organism: Mus musculus
Source: Mouse Genome Informatics, Mammalian Phenotype annotations of single-gene genotypes

Genes whose perturbation gives this phenotype (1):
- Agtr2 (angiotensin II receptor, type 2): Agtr2<tm1Tin>/Y PMID:11384784

Phenotype: abnormal piriform cortex morphology
any structural anomaly of the subdivision of the laminated olfactory cortex with only three main layers that receive monosynaptic input from the olfactory bulb via the lateral olfactory tract; it is located bilaterally in the ventrolateral forebrain and is commonly divided into anterior and posterior regions
Identifier: MP:0010009
Synonyms: abnormal piriform area morphology; abnormal primary olfactory cortex morphology; abnormal pyriform cortex morphology
Parent terms: is a abnormal olfactory cortex morphology
